Organism: Homo sapiens
Source: Probes & Drugs

Targets (7):
- CYP2C19 (cytochrome P450 family 2 subfamily C member 19): biochemical pActivity 5.95
- TSHR (thyroid stimulating hormone receptor): biochemical pActivity 4.4
- RAD51 (RAD51 recombinase): biochemical pActivity 5.04
- CYP3A4 (cytochrome P450 family 3 subfamily A member 4): biochemical pActivity 4.8
- DNAB: biochemical pActivity 5.14
- CYP2C9 (cytochrome P450 family 2 subfamily C member 9): biochemical pActivity 4.6
- CYP2D6 (cytochrome P450 family 2 subfamily D member 6 (gene/pseudogene)): biochemical pActivity 7.35

Compound: PD232266
